Organism: Homo sapiens
Source: ChEA3 tissue library, all tissues
Content: genes co-expressed with the factor in samples of this tissue

Co-expressed genes (300):
OR7E28P, MIF, CD320, NSF, C1QBP, UQCRFS1, RP11-274J2.1, RP11-534L6.3, NDUFS8, PRELID1, CYC1, SNRPB, TMEM115, CTD-2272G21.2, LSM4, SSNA1, STOML2, NHP2, LAGE3, MRPL12, HMGB3P17, EIF6, COA4, RIC8A, MRPS34,
MRPS24, AURKAIP1, MRPL4, SIVA1, IL20RA, RPL18, ZNF77, IFT80, POLE4, GADD45GIP1, EIF5A, GPX4, CHCHD2, METTL26, NAA10, WDR18, EWSR1, MRPL14, EIF3G, KIR2DL4, ARL2, GPRASP2, PSMA7, ADRM1, AP2S1,
LSM2, RP11-573D15.1, SELENOH, LIPJ, REEP4, GRWD1, UBE2G2, RPUSD1, RNASEH2A, BRF2, STRA13, RPS2, RPL8, MRPL41, STX10, PHB1, APRT, CCDC124, NME2, TMEM147, FBH1, TIMM13, IMP3, RDH14, RP11-193H5.7,
NXF1, DUT, RPS15, SMARCB1, DNPH1, RPL29, ADISSP, EMC6, C19orf53, RPS10, NXT1, BABAM1, NUDC, FARSA, ARL6IP4, MRPL37, SF3B5, ATP5MC2, DGCR6L, PRMT1, PSMD8, NTHL1, RPS5, IFRD2, PSMC3,
SLC60A1, CNPY3, CLPP, RRP9, FAM234A, MRPL11, UBE2I, RNASEH2C, MRPL28, RAB22A, COX5A, ARMC1, CISD3, MCM5, SRM, UNG, POLD2, BCKDK, IDH2, RAB34, TRMT112, PTGES2, MRPL15, MRPS2, POLR2L,
MAD2L2, COX8A, MYDGF, SUMO3, NOC4L, ATP8A2P2, NME4, POLR2E, BANF1, EXOSC4, GALK1, HSPBP1, RPL36, ATP5MC1, MRPS9, CFL1, TUFM, EIF3I, EIF3K, CNBP, DNLZ, GPS1, UQCRFS1P1, RPUSD3, PEF1,
PSMB1, FAM174C, YIF1A, ZFAND2B, RPL18A, DUS3L, MZT2B, ARMC6, PSMD2, ISOC2, MAF1, SMIM1, TSSC4, NDUFS6, CDC34, TOMM6, DCXR, LSM7, NENF, SNRPC, POP7, EIF4EBP1, NT5C, RANBP1, RPL15,
PTPMT1, ACD, SLC25A11, CCDC85B, LCK, TOR2A, COPE, PSMB6, AIP, MRPL36, RALY, RUVBL2, PIH1D1, OXLD1, ZNF284, ANAPC11, COPS6, HIGD2A, PPP1R14B, MRPL43, YDJC, POLR2G, RPL27, EDF1, RGS20,
RBM42, CAMKK1, ZNF593, MCM7, NPM3, DNAJA3, SLC25A6, KLHDC3, PFN1, CHCHD4, ITPA, PMVK, APEH, SNRPA, HSD17B10, PA2G4, SPATC1L, PPIA, LMAN2, SNRPD2, PUF60, ICOS, TRAPPC5, C2orf76, NME1,
TK1, TOMM40, HDHD5, DYNC2I2, YIF1B, NDUFB11, JTB, PPP4C, MAPKAPK3, POLR2I, FPGS, NDUFAB1, YJU2, MEA1, NDUFV1, NUBP2, NDUFAF8, DDT, FDX2, RPS19BP1, DPP3, ECE2, PSMB10, TOMM22, MTFP1,
RPL10A, NDUFAF3, UQCR11, ALG3, UQCRC1, TMEM161A, MRPS16, FBL, RPS13, RASSF7, RPLP0, ZDHHC12, CCDC86, PIN1, PGAM1, RBBP4P5, AC012314.1, AC012314.2, AC012314.3, AC012314.4, AC012314.5, AC012314.6, DTYMK, MDH2, RFC2,
SLC39A1, MRPL16, NAXE, JOSD2, PSMC5, LAMTOR4, CCT7, ZNRD2, RP11-724O16.1, CD2BP2, ELOF1, OVCA2, VPS33A, ECH1, TIMM17B, NDUFA8, RP11-411B10.4, EIF4A3, MTX1, ECHS1, G6PC3, THAP7, STUB1, PHB2, DRG2

Transcription factor: ZNF511 (zinc finger protein 511)
